GO0060997 dendritic spine morphogenesis
Rattus norvegicus, miEAA, miRWalk GO mature

microRNAs (3):
rno-miR-132-3p, rno-miR-21-5p, rno-miR-494-3p
